# chylomicron assembly

Organism: Gallus gallus
Source: Gene Ontology annotations
Aspect: biological process
Evidence codes: IEA electronic annotation

The non-covalent aggregation and arrangement of proteins and lipids in the intestine to form a chylomicron.

Genes annotated directly (1):
- LPCAT3 (lysophosphatidylcholine acyltransferase 3): involved in, IEA

Identifier: GO:0034378
Parent terms: is a plasma lipoprotein particle assembly
